Organism: Homo sapiens
Source: Enrichr library Rare Diseases GeneRIF ARCHS4 Predictions
Set type: genes associated with a disease
Resource: https://www.ncbi.nlm.nih.gov/gene/about-generif

Genes (200):
A1CF AADAC ABCB11 ABCB4 ABCC6 ABCG8 ACACB ACO1 ACOT12 ACOX2 ACSM2A ACSM2B ACSM5 ADH1A ADH1B ADH6 AFM AGPAT2 AGXT AKR1C4 ALB ALDH1L1 ALDH2 ALDH3A2 ALDH4A1
AMBP ANG ANGPTL3 AOC3 AOX1 APOA5 APOC1 APOC2 APOC3 APOC4-APOC2 APOH AQP7 ARG1 ASGR2 AVPR1A BAAT BHMT2 C1R C1RL C1S C2 C2CD2 C3 C3P1 C4A
C4B C4BPA C5 C6 C7 C8A C8B C9 CES1 CFB CFH CFHR2 CFHR4 CFHR5 CIDEC COL15A1 CPB2 CYP11A1 CYP11B1 CYP17A1 CYP21A2 CYP2A6 CYP2B6 CYP2C18 CYP2C8
CYP2C9 CYP2D6 CYP2E1 CYP4A11 CYP4F2 CYP8B1 DMGDH DPYS ECHDC2 ECM2 EHHADH EPHX1 F11 F13B F2 F7 F9 FCN2 FDX1 FGA FGB FGL1 FMO3 FTCD G6PC1
GASK1B GJB1 GLYAT GLYCTK GPAM GPD1 GSN GYS2 H6PD HAO1 HAO2 HGD HP HPD HPN HPR HPX HRG HSD17B6 HSD3B2 ITIH1 ITIH3 ITIH4 KCNQ1 KNG1
LAMB2 LIPE LRP1 LYVE1 MAOA MAOB MAP3K5 MAT1A MBL2 MLXIPL MST1 MTARC2 MTND4P20 NR1H4 NR1I2 NR5A1 NUCB1 OAF ORM1 ORM2 OTC PAH PC PCK1 PCK2
PLG PLGLB2 PLIN1 PNPLA2 PON1 POR PROC RARRES2 RBP4 RETSAT RGN RP4-608O15.3 RP5-966M1.6 SAA1 SAA4 SCARB1 SEC16B SELENOP SEMA3G SERPINA1 SERPINA4 SERPINA5 SERPINC1 SERPINF1 SERPINF2
SERPING1 SLC22A1 SLC22A7 SLC25A47 SLC28A1 SLC2A2 SLC38A3 SLC40A1 SLCO1B1 STAR SULT2A1 TBX3 TDO2 TGFBR3 TMBIM1 TMEM37 TMT1A TNS1 TNS2 TNXA TRARG1 UGT1A4 UGT2B4 UGT2B7 VTN

Gene list: 21-hydroxylase deficiency
